# supraesophageal ganglion neuron

Organism: Drosophila melanogaster
Source: Alliance of Genome Resources curated wild-type expression
Further genes annotated only to more specific terms: 543

Any neuron (FBbt:00005106) that has its soma located in some supraesophageal ganglion (FBbt:00003626).

Genes expressed here (1):
- Dll (Distal-less): (embryonic stage 11, immunohistochemistry) PMID:26472170; (embryonic stage 12, immunohistochemistry) PMID:26472170; 6 more

Identifier: FBbt:00001366
Parent terms: is a CNS neuron
Child terms with annotated genes: serotonergic IP neuron (4); adult DN period neuron (32); adult protocerebral bridge 1 glomerulus-fan-shaped body-lateral accessory lobe neuron (2); adult protocerebral bridge 1 glomerulus-ellipsoid body tile-nodulus 1 neuron (1); adult optic lobe neuron (83); optic lobe pioneer neuron (1); giant fiber neuron (6); embryonic central brain neuron (308); larval antennal lobe projection neuron (1); adult local interneuron of the ventral ALv2 neuroblast (1); adult local interneuron of the lateral ALl1 neuroblast (1); adult LP neuron (8); adult antennal lobe projection neuron vPN (6); adult antennal lobe projection neuron adPN (6); adult antennal lobe projection neuron lPN (8); transverse antennal lobe tract 2 projection neuron 1 (1); larval NPF-DL2 cell (1); larval TrpA1 BCM neuron (1); larval TrpA1 BCP neuron (1); larval TrpA1 BLA neuron (1); larval TrpA1 BLP neuron (2); serotonergic LP neuron (6); adult serotonergic ADMP neuron (1); adult doublesex aDN neuron (3); descending neuron of the posterior brain DNp02 (2); descending neuron of the posterior brain DNp06 (1); descending neuron of the posterior brain DNp18 (1); medial antennal lobe tract projection neuron 1 (5); larval visual projection interneuron (6); larval mushroom body input neuron m1 (1); adult neurosecretory cell of pars intercerebralis (56); larval neurosecretory cell of pars intercerebralis (32); adult allatostatin A neuron of superior lateral protocerebrum (1); adult Kenyon cell (32); larval Kenyon cell (1); adult fruitless aSP-g neuron (3); adult posterior lateral protocerebrum-dorsal accessory calyx projection neuron (1); larval descending neuron (41); adult fruitless aSP-f neuron (2); adult Drosulfakinin MP1b neuron (1); adult fruitless aIP-c neuron (1); adult fruitless aDT-b neuron (1); adult fruitless aIP-e neuron (1); adult fruitless aSP-a neuron (2); adult fruitless aSP-b neuron (1); adult fruitless aSP-h neuron (1); adult fruitless aSP-i neuron (1); adult fruitless aSP-k neuron (1); adult fruitless pMP-e neuron (4); larval Pdf neuron close to calyx (1); adult dopaminergic PAM neuron (9); dopaminergic PAL neuron (6); dopaminergic PPM1 neuron (5); dopaminergic PPM2 neuron (5); dopaminergic PPM3 neuron (4); dopaminergic PPL1 neuron (8); dopaminergic PPL2ab neuron (5); dopaminergic PPL2c neuron (3); mushroom body calyx arborizing neuron 2 (1); mushroom body medial lobe arborizing neuron 5 (1)
